GO term: membrane raft localization
Species: Macaca mulatta
Database: Gene Ontology annotations
Description: Any process in which membrane rafts are transported to, or maintained in, a specific location. Membrane rafts are small (10-200 nm), heterogeneous, highly dynamic, sterol- and sphingolipid-enriched membrane domains that compartmentalize cellular processes.
Identifier: GO:0051665
Synonyms: establishment and maintenance of membrane raft localization; lipid raft localization; membrane raft localisation
Parent terms: is a localization within membrane
Child terms with annotated genes: membrane raft distribution (2); plasma membrane raft localization (1)
Aspect: biological process
Evidence codes: IEA electronic annotation

Genes annotated directly (1):
- RALA (RAS like proto-oncogene A): involved in, IEA

Further genes annotated to more specific terms (2):
NAXE PTPRC
